Relations of Homo sapiens AMPD2 in curated interaction databases, through Pathway Commons

AMPD2 interacts with ACLY (BioGRID) [PMID 31536960]; AMPD1 (IntAct/BioGRID) [PMID 32296183]; AMPD3 (BioGRID) [PMID 33961781]; ANGEL2 (BioGRID) [PMID 33961781]; ARID3A (BioGRID) [PMID 35831314]; ARL6 (BioGRID) [PMID 33961781]; BCAR1 (BioGRID) [PMID 33001583]; BRD2 (BioGRID) [PMID 30554943]; CCDC198 (IntAct/BioGRID) [PMID 26186194, 28514442, 33961781]; CCNDBP1 (IntAct/BioGRID) [PMID 25416956, 31515488]; CD44 (IntAct/BioGRID) [PMID 28514442, 33961781]; CD6 (BioGRID) [PMID 33961781]; CFTR (IntAct) [PMID 36012204]; CHD4 (BioGRID) [PMID 35831314]; CHMP4B (BioGRID) [PMID 31586073]; COPA (BioGRID) [PMID 35831314]; COPS3 (BioGRID) [PMID 35831314]; CRYAB (BioGRID) [PMID 33961781]; CSNK2B (BioGRID) [PMID 22863883]; CTBP1 (IntAct/BioGRID) [PMID 26186194, 35016035, 36688959]; DCAF8 (IntAct/BioGRID) [PMID 28514442, 33961781]; DDX17 (IntAct/BioGRID) [PMID 28514442]; DEK (BioGRID) [PMID 35831314]; DNAJA1 (BioGRID) [PMID 35831314]; EFTUD2 (BioGRID) [PMID 28515276].
AMPD2 interacts with EIF1AD (BioGRID) [PMID 33961781]; EML4 (BioGRID) [PMID 35831314]; EPS8 (IntAct/BioGRID) [PMID 28514442, 33961781]; FAM136A (BioGRID) [PMID 33961781]; FLII (BioGRID) [PMID 35831314]; GATAD2A (BioGRID) [PMID 35831314]; GPBP1L1 (IntAct/BioGRID) [PMID 28514442, 33961781]; GPR156 (IntAct/BioGRID) [PMID 28514442, 33961781]; HDGFL2 (BioGRID) [PMID 33961781]; HIRIP3 (BioGRID) [PMID 33961781]; HSPA8 (BioGRID) [PMID 32687490]; IDE (BioGRID) [PMID 33961781]; IL7R (BioGRID) [PMID 33961781]; INPPL1 (BioGRID) [PMID 22863883]; KRTAP19-6 (BioGRID) [PMID 33961781]; KRTAP19-7 (BioGRID) [PMID 33961781]; KRTAP6-1 (BioGRID) [PMID 33961781]; LMBR1L (BioGRID) [PMID 31073040]; LZTS2 (IntAct/BioGRID) [PMID 28514442, 33961781]; MAPT (IntAct) [PMID 35063084]; MLX (IntAct/BioGRID) [PMID 28514442, 33961781]; NCAPG (BioGRID) [PMID 35831314]; NEDD4 (BioGRID) [PMID 19953087]; NME7 (IntAct/BioGRID) [PMID 27173435]; NTAQ1 (IntAct/BioGRID) [PMID 32296183].
AMPD2 interacts with NTRK1 (BioGRID) [PMID 25921289]; PAGE1 (BioGRID) [PMID 33961781]; PDIA4 (BioGRID) [PMID 35831314]; PHF8 (BioGRID) [PMID 33961781]; PIH1D1 (BioGRID) [PMID 28515276]; PITRM1 (BioGRID) [PMID 33961781]; POT1 (IntAct/BioGRID) [PMID 21044950]; PPP4R2 (BioGRID) [PMID 22863883]; PPP4R3A (BioGRID) [PMID 22863883]; PRC1 (BioGRID) [PMID 31586073]; PRKN (BioGRID) [PMID 35509820]; PRPS2 (BioGRID) [PMID 33961781]; PSMA5 (BioGRID) [PMID 34831298]; PSMG2 (BioGRID) [PMID 33961781]; RAB3IL1 (BioGRID) [PMID 33961781]; RCOR1 (BioGRID) [PMID 35831314]; RIGI (BioGRID) [PMID 32513696]; RNPS1 (BioGRID) [PMID 33961781]; RO60 (BioGRID) [PMID 35831314]; RPL26L1 (BioGRID) [PMID 35831314]; SDC1 (IntAct/BioGRID) [PMID 28514442, 33961781]; SDC2 (IntAct/BioGRID) [PMID 28514442, 33961781]; SDC4 (BioGRID) [PMID 33961781]; SF3B1 (BioGRID) [PMID 35831314]; SF3B2 (BioGRID) [PMID 35831314].
AMPD2 interacts with SFN (IntAct/BioGRID) [PMID 36931259]; SHMT1 (BioGRID) [PMID 33961781]; SMARCC1 (BioGRID) [PMID 35831314]; SRSF7 (BioGRID) [PMID 35831314]; TBC1D9B (BioGRID) [PMID 26344197]; TCHP (IntAct/BioGRID) [PMID 27173435]; TERF1 (IntAct/BioGRID) [PMID 21044950]; TNPO1 (BioGRID) [PMID 35831314]; TNPO2 (BioGRID) [PMID 35831314]; TP53 (IntAct) [PMID 34591642]; TRIM67 (BioGRID) [PMID 36215168]; TUBG1 (IntAct/BioGRID) [PMID 27173435]; TUBGCP4 (IntAct/BioGRID) [PMID 27173435]; TULP3 (BioGRID) [PMID 33187986]; VCP (BioGRID) [PMID 35831314]; VIM (IntAct/BioGRID) [PMID 30021884]; XIAP (BioGRID) [PMID 33961781]; YWHAB (IntAct/BioGRID) [PMID 24255178, 36931259]; YWHAE (IntAct/BioGRID) [PMID 36931259]; YWHAG (IntAct/BioGRID) [PMID 28514442, 33961781, 36931259]; YWHAH (IntAct/BioGRID) [PMID 28514442, 33961781, 36931259]; YWHAQ (IntAct/BioGRID) [PMID 36931259]; YWHAZ (IntAct/BioGRID) [PMID 36931259]; ZMPSTE24 (BioGRID) [PMID 33961781]; ZRANB1 (BioGRID) [PMID 35944360].